Set: mrna editing complex
Species: Homo sapiens
Database: Harmonizome dataset COMPARTMENTS Text-mining Protein Localization Evidence Scores
Description: A protein complex that posttranscriptionally catalyzes insertion, deletion or substitution of nucleotides at multiple sites within nascent mRNA transcripts to produce mature mRNAs in eukaryotes. (Gene Ontology, GO_0045293)
Set type: cellular component
Association: protein-cellular component associations from automated text-mining of biomedical literature
Measurement: association by text-mining

Genes (33):
A1CF, APOB, TENT2, TWF1, CDA, HNRNPAB, APOBEC1, MTPAP, VSX2, APOBEC3F, ZNF274, HNRNPR, EEF1G, BAG4, REXO2, APOBEC3A, APOBEC3B, SRSF5, CDX1, CDR2, MARK3, ADAR, DDX19B, APOBEC3G, NME1-NME2,
AICDA, DYNLL1, SRSF1, MTTP, NME2, MNX1, RNASE1, SRSF2
